Organism: Homo sapiens
Source: Harmonizome dataset DISEASES Text-mining Gene-Disease Association Evidence Scores
Set type: disease
Association: gene-disease associations from automated text-mining of biomedical literature
Measurement: association by text-mining

Genes (91):
- ACE (angiotensin I converting enzyme)
- REN (renin)
- ALB (albumin)
- MYH9 (myosin heavy chain 9)
- APOL1 (apolipoprotein L1)
- FBXL20 (F-box and leucine rich repeat protein 20)
- TGFB1 (transforming growth factor beta 1)
- FN1 (fibronectin 1)
- MPV17 (mitochondrial inner membrane protein MPV17)
- LYZ (lysozyme)
- CD79A (CD79a molecule)
- KPNA3 (karyopherin subunit alpha 3)
- AGT (angiotensinogen)
- SMTN (smoothelin)
- MUC20 (mucin 20, cell surface associated)
- KCNMB1 (potassium calcium-activated channel subfamily M regulatory beta subunit 1)
- GRK4 (G protein-coupled receptor kinase 4)
- A1CF (APOBEC1 complementation factor)
- SERPINE1 (serpin family E member 1)
- ACRBP (acrosin binding protein)
- WAC (WW domain containing adaptor with coiled-coil)
- BEST3 (bestrophin 3)
- ERC1 (ELKS/RAB6-interacting/CAST family member 1)
- ATP6AP2 (ATPase H+ transporting accessory protein 2)
- SYNPO (synaptopodin)
- RHOB (ras homolog family member B)
- COL8A1 (collagen type VIII alpha 1 chain)
- SERPINB7 (serpin family B member 7)
- RND3 (Rho family GTPase 3)
- PTPRO (protein tyrosine phosphatase receptor type O)
- NR3C2 (nuclear receptor subfamily 3 group C member 2)
- CABIN1 (calcineurin binding protein 1)
- KL (klotho)
- DCN (decorin)
- CYP4A11 (cytochrome P450 family 4 subfamily A member 11)
- BMP5 (bone morphogenetic protein 5)
- SGK1 (serum/glucocorticoid regulated kinase 1)
- EDA (ectodysplasin A)
- RNF34 (ring finger protein 34)
- RAMP3 (receptor activity modifying protein 3)
- B2M (beta-2-microglobulin)
- PTH (parathyroid hormone)
- ADIPOQ (adiponectin, C1Q and collagen domain containing)
- GAPDH (glyceraldehyde-3-phosphate dehydrogenase)
- ADRB1 (adrenoceptor beta 1)
- COL8A2 (collagen type VIII alpha 2 chain)
- KPNA2 (karyopherin subunit alpha 2)
- PIGN (phosphatidylinositol glycan anchor biosynthesis class N)
- SMOX (spermine oxidase)
- BGN (biglycan)
- SPP1 (secreted phosphoprotein 1)
- MIR192 (microRNA 192)
- SDCBP (syndecan binding protein)
- NPHS2 (NPHS2 stomatin family member, podocin)
- KRT3 (keratin 3)
- SZRD1 (SUZ RNA binding domain containing 1)
- ASNS (asparagine synthetase (glutamine-hydrolyzing))
- EDNRA (endothelin receptor type A)
- PDGFB (platelet derived growth factor subunit B)
- ADH5 (alcohol dehydrogenase 5 (class III), chi polypeptide)
- ACE2 (angiotensin converting enzyme 2)
- JAG1 (jagged canonical Notch ligand 1)
- PAOX (polyamine oxidase)
- SLC25A20 (solute carrier family 25 member 20)
- FGB (fibrinogen beta chain)
- SDHAF2 (succinate dehydrogenase complex assembly factor 2)
- ERAS (ES cell expressed Ras)
- PAX4 (paired box 4)
- CALCRL (calcitonin receptor like receptor)
- MTHFR (methylenetetrahydrofolate reductase)
- CR2 (complement C3d receptor 2)
- AGTR1 (angiotensin II receptor type 1)
- GCDH (glutaryl-CoA dehydrogenase)
- SACS (sacsin molecular chaperone)
- TGFB2 (transforming growth factor beta 2)
- NPHS1 (NPHS1 adhesion molecule, nephrin)
- EGR1 (early growth response 1)
- ADM (adrenomedullin)
- CCL2 (C-C motif chemokine ligand 2)
- CDIPT (CDP-diacylglycerol--inositol 3-phosphatidyltransferase)
- PNMT (phenylethanolamine N-methyltransferase)
- MLXIPL (MLX interacting protein like)
- MPO (myeloperoxidase)
- PCNA (proliferating cell nuclear antigen)
- ACTN4 (actinin alpha 4)
- NID1 (nidogen 1)
- MPIG6B (megakaryocyte and platelet inhibitory receptor G6b)
- DPT (dermatopontin)
- CST3 (cystatin C)
- NOS3 (nitric oxide synthase 3)
- SERPINC1 (serpin family C member 1)

Set: renal artery disease
